GO term: succinate transmembrane transporter activity
Species: Gallus gallus
Database: Gene Ontology annotations
Description: Enables the transfer of succinate, the dianion of ethane dicarboxylic acid, from one side of a membrane to the other.
Identifier: GO:0015141
Parent terms: is a C4-dicarboxylate transmembrane transporter activity
Aspect: molecular function
Evidence codes: IBA biological aspect of ancestor; IEA electronic annotation

Genes annotated directly (4):
- SLC13A5 (solute carrier family 13 member 5): enables, IBA; IEA
- SLC13A2 (solute carrier family 13 member 2): enables, IBA; IEA
- A0A8V0ZSH6: enables, IEA
- SLC25A10 (solute carrier family 25 member 10): enables, IBA
